GO term: fatty-acyl-CoA transport
Species: Sus scrofa
Database: Gene Ontology annotations
Description: The directed movement of fatty acyl coenzyme A into, out of or within a cell, or between cells, by means of some agent such as a transporter or pore. Fatty acyl coenzyme A is an acyl group linked to 3'-phosphoadenosine-(5')diphospho(4')pantatheine (coenzyme A).
Identifier: GO:0015916
Synonyms: fatty acyl CoA transport; fatty acyl coenzyme A transport; fatty acyl-CoA transport
Parent terms: is a organophosphate ester transport; is a nucleobase-containing compound transport; is a thioester transport
Child terms with annotated genes: acetyl-CoA transport (2)
Aspect: biological process
Evidence codes: IEA electronic annotation

Genes annotated directly (1):
- ABCD1 (ATP binding cassette subfamily D member 1): involved in, IEA

Further genes annotated to more specific terms (2):
- SLC33A1 (solute carrier family 33 member 1)
- SLC25A47 (solute carrier family 25 member 47)
